Synucleozid hydrochloride
Homo sapiens, Probes & Drugs

Targets (9):
- CARM1 (coactivator associated arginine methyltransferase 1): biochemical pActivity 4.56
- EHMT2 (euchromatic histone lysine methyltransferase 2): biochemical pActivity 5.43
- PRMT1 (protein arginine methyltransferase 1): biochemical pActivity 5.58
- PRMT3 (protein arginine methyltransferase 3): biochemical pActivity 5.47
- PRMT5 (protein arginine methyltransferase 5): biochemical pActivity 5.17
- PRMT6 (protein arginine methyltransferase 6): biochemical pActivity 5.55
- PRMT7 (protein arginine methyltransferase 7): biochemical pActivity 4.63
- PRMT8 (protein arginine methyltransferase 8): biochemical pActivity 5.09
- WDR77 (WD repeat domain 77): biochemical pActivity 5.17
